guanyl-nucleotide exchange factor activity
Danio rerio, Gene Ontology annotations

Stimulates the exchange of GDP to GTP on a signaling GTPase, changing its conformation to its active form. Guanine nucleotide exchange factors (GEFs) act by stimulating the release of guanosine diphosphate (GDP) to allow binding of guanosine triphosphate (GTP), which is more abundant in the cell under normal cellular physiological conditions.

Identifier: GO:0005085
Synonyms: GDP-dissociation stimulator activity; GDS; GEF; guanyl-nucleotide release factor activity; guanyl-nucleotide releasing factor; Rho guanine nucleotide exchange factor
Parent terms: is a GTPase regulator activity
Aspect: molecular function
Evidence codes: IBA biological aspect of ancestor; IDA direct assay; IEA electronic annotation; ISS sequence or structural similarity; TAS traceable author statement

Genes annotated directly (8):
- ccdc88c (coiled-coil and HOOK domain protein 88C): enables, IDA PMID:30948426
- net1 (neuroepithelial cell transforming 1): enables, TAS (directly positively regulates protein kinase activity) PMID:27910850; IEA
- ric8b (RIC8 guanine nucleotide exchange factor B): enables, ISS; IBA
- lamtor4 (late endosomal/lysosomal adaptor, MAPK and MTOR activator 4): contributes to, ISS; IBA
- lamtor2 (late endosomal/lysosomal adaptor, MAPK and MTOR activator 2): contributes to, ISS | enables, IEA
- ric8a (RIC8 guanine nucleotide exchange factor A): enables, ISS; IBA
- lamtor3 (late endosomal/lysosomal adaptor, MAPK and MTOR activator 3): contributes to, ISS
- dennd10 (DENN domain containing 10): enables, ISS; IBA

Genes annotated directly: enables, IEA (101):
- vav3a (vav guanine nucleotide exchange factor 3a)
- arhgef3 (Rho guanine nucleotide exchange factor 3)
- iqsec2b (IQ motif and Sec7 domain ArfGEF 2b)
- arhgef9a (Cdc42 guanine nucleotide exchange factor 9a)
- si:dkey-21e13.3 (si:dkey-21e13.3)
- akap13a (A-kinase anchoring protein 13a)
- arhgef18b (Rho/Rac guanine nucleotide exchange factor 18b)
- fgd5b (FYVE, RhoGEF and PH domain containing 5b)
- arhgef40 (Rho guanine nucleotide exchange factor 40)
- arhgef6 (Rac/Cdc42 guanine nucleotide exchange factor 6)
- quob (quattro b)
- tiam2a (TIAM Rac1 associated GEF 2a)
- psd3l (pleckstrin and Sec7 domain containing 3, like)
- arhgef3l (Rho guanine nucleotide exchange factor (GEF) 3, like)
- iqsec1a (IQ motif and Sec7 domain ArfGEF 1a)
- arfgef3 (ARFGEF family member 3)
- mcf2l2 (MCF.2 cell line derived transforming sequence-like 2)
- dock6 (dedicator of cytokinesis 6)
- rgl3b (ral guanine nucleotide dissociation stimulator-like 3b)
- iqsec1b (IQ motif and Sec7 domain ArfGEF 1b)
- zmp:0000001200 (zmp:0000001200)
- vav1 (vav guanine nucleotide exchange factor 1)
- rgl3a (ral guanine nucleotide dissociation stimulator-like 3a)
- bcar3 (BCAR3 adaptor protein, NSP family member)
- dennd1c (DENN domain containing 1C)
- itsn2b (intersectin 2b)
- plce1 (phospholipase C, epsilon 1)
- sh2d3ca (SH2 domain containing 3Ca)
- mcf2lb (mcf.2 cell line derived transforming sequence-like b)
- vav3b (vav guanine nucleotide exchange factor 3b)
- dennd1a (DENN domain containing 1A)
- dock9b (dedicator of cytokinesis 9b)
- plekhg5b (pleckstrin homology domain containing, family G (with RhoGef domain) member 5b)
- plekhg4 (pleckstrin homology and RhoGEF domain containing G4)
- obscnb (obscurin, cytoskeletal calmodulin and titin-interacting RhoGEF b)
- rab3ip (RAB3A interacting protein (rabin3))
- eif2b4 (eukaryotic translation initiation factor 2B subunit delta)
- rinl (Ras and Rab interactor-like)
- arhgef37 (Rho guanine nucleotide exchange factor 37)
- arhgef17 (Rho guanine nucleotide exchange factor (GEF) 17)
- si:dkey-82f1.1 (si:dkey-82f1.1)
- si:dkey-33c9.6 (si:dkey-33c9.6)
- rapgef2b (Rap guanine nucleotide exchange factor 2b)
- arhgef2b (Rho/Rac guanine nucleotide exchange factor 2b)
- dock7 (dedicator of cytokinesis 7)
- si:dkey-91m11.5 (si:dkey-91m11.5)
- ect2l (epithelial cell transforming 2 like)
- plekhg5a (pleckstrin homology domain containing, family G (with RhoGef domain) member 5a)
- rapgef5b (Rap guanine nucleotide exchange factor (GEF) 5b)
- dock2 (dedicator of cytokinesis 2)
- arhgef2a (Rho/Rac guanine nucleotide exchange factor 2a)
- gbf1 (golgi brefeldin A resistant guanine nucleotide exchange factor 1)
- dock1 (dedicator of cytokinesis 1)
- arhgef49 (Rho guanine nucleotide exchange factor 49)
- obscna (obscurin, cytoskeletal calmodulin and titin-interacting RhoGEF a)
- arhgef33 (Rho guanine nucleotide exchange factor 33)
- dock10 (dedicator of cytokinesis 10)
- psd2 (pleckstrin and Sec7 domain containing 2)
- abr (ABR activator of RhoGEF and GTPase)
- plekhg2 (pleckstrin homology domain containing, family G (with RhoGef domain) member 2)
- preb (prolactin regulatory element binding)
- itsn2a (intersectin 2a)
- dock4a (dedicator of cytokinesis 4a)
- arhgef11 (Rho guanine nucleotide exchange factor 11)
- ect2 (epithelial cell transforming 2)
- iqsec2a (IQ motif and Sec7 domain ArfGEF 2a)
- dennd4b (DENN domain containing 4B)
- arfgef1 (ARF guanine nucleotide exchange factor 1)
- sh2d3a (SH2 domain containing 3A)
- sh3bp5lb (SH3-binding domain protein 5-like, b)
- rabif (RAB interacting factor)
- quoa (quattro a)
- arhgef7a (Rho guanine nucleotide exchange factor 7a)
- dennd6a (DENN domain containing 6A)
- dennd1b (DENN domain containing 1B)
- fgd4a (FYVE, RhoGEF and PH domain containing 4a)
- sos1 (son of sevenless homolog 1 (Drosophila))
- ralgdsb (ral guanine nucleotide dissociation stimulator b)
- rap1gds1 (RAP1, GTP-GDP dissociation stimulator 1)
- plekhg4b (pleckstrin homology domain containing, family G (with RhoGef domain) member 4B)
- arhgef15b (Rho guanine nucleotide exchange factor 15b)
- arhgef39 (Rho guanine nucleotide exchange factor 39)
- rapgef5a (Rap guanine nucleotide exchange factor (GEF) 5a)
- si:dkey-191g9.5 (si:dkey-191g9.5)
- rapgef6 (Rap guanine nucleotide exchange factor (GEF) 6)
- tiam1a (TIAM Rac1 associated GEF 1a)
- vav2 (vav guanine nucleotide exchange factor 2)
- rin1b (Ras and Rab interactor 1b)
- rasgrf1 (Ras protein specific guanine nucleotide releasing factor 1)
- itsn1 (intersectin 1 (SH3 domain protein))
- fgd4b (FYVE, RhoGEF and PH domain containing 4b)
- ralgps2 (Ral GEF with PH domain and SH3 binding motif 2)
- fgd (faciogenital dysplasia)
- mcf2la (mcf.2 cell line derived transforming sequence-like a)
- mcf2a (MCF.2 cell line derived transforming sequence a)
- akap13b (A-kinase anchoring protein 13b)
- dennd2b (DENN domain containing 2B)
- prex1 (phosphatidylinositol-3,4,5-trisphosphate-dependent Rac exchange factor 1)
- arhgef9b (Cdc42 guanine nucleotide exchange factor 9b)
- triob (trio Rho guanine nucleotide exchange factor b)
- bcr (BCR activator of RhoGEF and GTPase)

Genes annotated directly: enables, IEA; IBA (75):
- als2b (alsin Rho guanine nucleotide exchange factor ALS2 b)
- arfgef2 (ARF guanine nucleotide exchange factor 2)
- arhgef1 (Rho guanine nucleotide exchange factor 1)
- arhgef10 (Rho guanine nucleotide exchange factor 10)
- arhgef10la (Rho guanine nucleotide exchange factor 10 like a)
- arhgef10lb (Rho guanine nucleotide exchange factor 10 like b)
- arhgef12a (Rho guanine nucleotide exchange factor 12a)
- arhgef12b (Rho guanine nucleotide exchange factor 12b)
- arhgef15a (Rho guanine nucleotide exchange factor 15a)
- arhgef16 (Rho guanine nucleotide exchange factor 16)
- arhgef19 (Rho guanine nucleotide exchange factor 19)
- arhgef25a (Rho guanine nucleotide exchange factor 25a)
- arhgef25b (Rho guanine nucleotide exchange factor 25b)
- arhgef28a (Rho guanine nucleotide exchange factor 28a)
- arhgef38 (Rho guanine nucleotide exchange factor 38)
- arhgef4 (Rho guanine nucleotide exchange factor 4)
- arhgef5 (Rho guanine nucleotide exchange factor 5)
- arhgef7b (Rho guanine nucleotide exchange factor 7b)
- cyth1a (cytohesin 1a)
- cyth1b (cytohesin 1b)
- cyth2 (cytohesin 2)
- cyth3a (cytohesin 3a)
- cyth4a (cytohesin 4a)
- cyth4b (cytohesin 4b)
- dennd5a (DENN domain containing 5A)
- dnmbp (dynamin binding protein)
- dock11 (dedicator of cytokinesis 11)
- dock3 (dedicator of cytokinesis 3)
- dock4b (dedicator of cytokinesis 4b)
- dock8 (dedicator of cytokinesis 8)
- farp1 (FERM, ARH/RhoGEF and pleckstrin domain protein 1)
- farp2 (FERM, ARH/RhoGEF and pleckstrin domain protein 2)
- fgd1 (FYVE, RhoGEF and PH domain containing 1)
- fgd5a (FYVE, RhoGEF and PH domain containing 5a)
- fgd6 (FYVE, RhoGEF and PH domain containing 6)
- gapvd1 (GTPase activating protein and VPS9 domains 1)
- iqsec3a (IQ motif and Sec7 domain ArfGEF 3a)
- iqsec3b (IQ motif and Sec7 domain ArfGEF 3b)
- kalrna (kalirin RhoGEF kinase a)
- kalrnb (kalirin RhoGEF kinase b)
- kndc1 (kinase non-catalytic C-lobe domain containing 1)
- mcf2b (MCF.2 cell line derived transforming sequence b)
- ngef (neuronal guanine nucleotide exchange factor)
- plekhg6 (pleckstrin homology and RhoGEF domain containing G6)
- plekhg7 (pleckstrin homology domain containing, family G (with RhoGef domain) member 7)
- prex2 (phosphatidylinositol-3,4,5-trisphosphate-dependent Rac exchange factor 2)
- psda (pleckstrin and Sec7 domain containing a)
- rab3il1 (RAB3A interacting protein (rabin3)-like 1)
- rabgef1 (RAB guanine nucleotide exchange factor (GEF) 1)
- ralgdsa (ral guanine nucleotide dissociation stimulator a)
- ralgps1 (Ral GEF with PH domain and SH3 binding motif 1)
- rapgef1a (Rap guanine nucleotide exchange factor (GEF) 1a)
- rapgef1b (Rap guanine nucleotide exchange factor (GEF) 1b)
- rapgef2a (Rap guanine nucleotide exchange factor 2a)
- rapgef3 (Rap guanine nucleotide exchange factor (GEF) 3)
- rapgef4a (Rap guanine nucleotide exchange factor 4a)
- rapgefl1 (Rap guanine nucleotide exchange factor (GEF)-like 1)
- rasgrf2a (Ras protein-specific guanine nucleotide-releasing factor 2a)
- rasgrf2b (Ras protein-specific guanine nucleotide-releasing factor 2b)
- rasgrp2 (RAS guanyl releasing protein 2 (calcium and DAG-regulated))
- rasgrp4 (RAS guanyl releasing protein 4)
- rgl1 (ral guanine nucleotide dissociation stimulator-like 1)
- rgl2 (ral guanine nucleotide dissociation stimulator-like 2)
- rin1a (Ras and Rab interactor 1a)
- rin2a (Ras and Rab interactor 2a)
- rin2b (Ras and Rab interactor 2b)
- rin3 (Ras and Rab interactor 3)
- si:ch73-15b2.5 (si:ch73-15b2.5)
- si:ch73-212j7.3 (si:ch73-212j7.3)
- sos2 (son of sevenless homolog 2 (Drosophila))
- spata13 (spermatogenesis associated 13)
- tiam1b (TIAM Rac1 associated GEF 1b)
- tiam2b (TIAM Rac1 associated GEF 2b)
- trioa (trio Rho guanine nucleotide exchange factor a)
- vps9d1 (VPS9 domain containing 1)

Genes annotated directly: enables, IEA; ISS; IBA (4):
- als2a (alsin Rho guanine nucleotide exchange factor ALS2 a)
- dennd5b (DENN domain containing 5B)
- rasgef1ba (RasGEF domain family, member 1Ba)
- rasgef1bb (RasGEF domain family, member 1Bb)

Genes annotated directly: contributes to, IBA (6):
- lamtor1 (late endosomal/lysosomal adaptor, MAPK and MTOR activator 1)
- mon1ba (MON1 secretory trafficking family member Ba)
- mon1a (MON1 secretory trafficking family member A)
- eif2b1 (eukaryotic translation initiation factor 2B subunit alpha)
- ccz1 (CCZ1 vacuolar protein trafficking and biogenesis associated)
- mon1bb (MON1 secretory trafficking family member Bb)

Genes annotated directly: enables, IBA (8):
sbf2 rangrf ranbp10 eef1da si:dkeyp-97e7.9 frmd7 eef1db deptor

Genes annotated directly: enables, ISS (4):
mycbp2, rab3gap1, slc38a9, tsfm

Genes annotated directly: enables, IBA; IEA (7):
- dennd3a (DENN domain containing 3a)
- dennd4c (DENN domain containing 4C)
- dennd3b (DENN domain containing 3b)
- sh3bp5a (SH3-domain binding protein 5a (BTK-associated))
- si:ch211-195b15.7 (si:ch211-195b15.7)
- dennd4a (DENN domain containing 4A)
- sbf1 (SET binding factor 1)
